Organism: Rattus norvegicus
Source: Wikipathways, Enrichment Map gene sets

Genes (85):
Acan, Anxa1, Aqp4, Arg1, Bcan, Bdnf, Btg2, C5, Casp3, Ccl2, Ccnd1, Ccng1, Cd47, Cdk1, Chst11, Col4a1, Cxcl1, Cxcl10, Cxcl2, E2f1, E2f5, Egr1, Epha4, Fcgr2a, Fkbp1a,
Fos, Gadd45a, Gap43, Gdnf, Gfap, Gja1, Grin1, Ifng, Il1a, Il1b, Il1r1, Il2, Il4, Il6, Klk8, Lilrb2, Mag, Mapk1, Mapk3, Mbp, Mmp9, Necab3, Ngfr, Nos1, Nos2,
Nox4, Ntn1, Omg, Pdyn, Pla2g2a, Pla2g5, Pla2g6, Plxna2, Ppp3ca, Prkca, Prpmp5, Ptpra, Ptprz1, Rb1, Rgma, Rhoc, Rock2, Rtn4, Rtn4r, Selp, Sema6a, Slit1, Slit2, Slit3, Sox9,
Tacr1, Tgfb1, Tlr4, Tnfsf13, Tnfsf13b, Tp53, Vcan, Vim, Xylt1, Zfp36

Pathway: Spinal cord injury
Identifier: WP2433
